Organism: Homo sapiens
Source: miEAA, miRPathDB GO Biological process mature

microRNAs (3):
- hsa-miR-125a-5p
- hsa-miR-652-3p
- hsa-miR-9-3p

microRNA set: positive regulation of ATP biosynthetic process
